Factor: Zbtb2 (zinc finger and BTB domain containing 2)
Organism: Mus musculus
Source: ChIP-Atlas target genes
Method: ChIP-seq peaks within 1 kb of the transcription start site, averaged over public experiments; at most 1,000 genes are listed

Genes ranked by mean peak score (1000):
Fyco1 Kmt2a Prpf40b Tmem222 Usp19 Rmnd1 Dcph1 Dedd Slc39a13 Cltc Gtf3c4 Ddx31 Rnf214 Pcsk7 Zfp341 Mob4 Cep135 Zfp740 Csad Mtfp1 Zbtb2 Pdap1 Bud31 Cdc73 Nup153
Zfp523 Cacybp Neurl4 2810408A11Rik Pofut1 Plagl2 Zfp628 Mbd6 Msl1 Gga1 Purb Phf21b Sp1 Mdc1 Phc1 Zfp219 Cap1 Usp42 Zfp62 Dnai4 Mier1 Ccdc9 Dclre1b Ap4b1 Vmp1
Ptrh2 Ccm2 Cdkn2aip Vps4a Memo1 Zfp609 Oard1 Nfya Ankrd40 Ints12 Gstcd Zfx Brpf1 Frg2f1 Foxj3 Ccdc126 Htra2 Sdhaf2 Cpsf7 Ndufs1 Eef1b2 Rev1 Fam120a Psmc3 Trim41
Rcor3 Cdc34 Yy1 Enah Rfng Gps1 Prrc2b Pcnx3 Map3k11 Cfap97 Rnf139 Epn1 Gmeb1 Trmt10a Mttp Phf10 Aspscr1 Top3b Rrp8 Ilk Ppp1r37 Zfp580 Ubtd1 Mms19 H2az1
Snrnp200 Nipsnap2 1810024B03Rik Brd10 Zfp865 Terf2 Setd5 Wwp2 Nfyc Pip4p1 Thrap3 Dynlt2a2 Dynlt2a3 Actl6a Ermardl2 Scaf11 Rheb Rnf216 Hspa5 Asxl1 Pds5a Spata2 Sav1 Rnf114 Eif1ad
Banf1 Kpnb1 Usp32 Nckap1 Pgap2 Nup98 Rnf220 Smg7 Slc33a1 Zfp236 Pknox1 Pigm Mis18bp1 Slc25a28 Chmp2a Ctcf Yipf6 Pih1d2 Nkapd1 Mapkapk5 Slc30a5 Lsm14a Rcbtb1 Tent4a Zbtb35
Srsf9 Utp3 Thumpd3 Gmeb2 Tmem250 Lyrm1 Dcun1d3 Aff4 Syncrip H3f3a Kmt2b Anapc11 Alyref Rcc2 Tcte3 Ermardl1 Hspe1 Hspd1 Ppp3cb Mapre1 Mageb3 Ctdspl2 Cebpg Kat6a Spag9
Anp32b Faf1 Bmpr1a Supt16 Prrc2a Senp1 Pfkm Slc35a1 Galnt1 Fxr1 Erf Wdr53 Snx12 Fbxo45 Zfat Zbtb18 Tlk1 Mllt10 Atxn7l3 Gm27021 Emc8 Cox4i1 Slc39a7 Rxrb Homer1
Snx3 Elf2 Hmgxb3 Tex2 Ptp4a2 Eif4e Sugp2 Asap1 Armc6 Rufy3 Puf60 Ermard Chd7 Dennd1b Rnf38 Abi2 Rhno1 Foxm1 Krit1 Ankib1 Ttbk2 9430015G10Rik Mmaa Wsb2 Sp3
Vezf1 Csnk1e Camk2n2 Zdhhc5 Spire2 Dlat Rybp Zfp41 Ap1g1 Samd1 Cherp Ccdc124 Sh3glb1 Rb1 Spata1 Scaf1 Gng5 Gne Zfand6 Fbxl14 Map4k4 Smarcc2 Atn1 Smurf1 Eif4b
Rhoq Prdm4 Srsf4 Tsn Kmt5b Usp34 Atxn2l Kcmf1 Usp5 Txndc15 Ep400 Tapt1 Picalm Scrt2 Itgb1bp1 Cpsf3 Klf10 Lmnb1 Pxk Wbp4 Elf1 Zfp598 Slc12a6 Rbpj Brf1
Pdcd5 Gabpa Atp5pf Thap4 Atg4b Gclm Rbm6 Erbin Smarcd2 Tomm40 Rexo4 Socs7 Cog3 Usp12 Nip7 Mybl1 Cog8 Zdhhc20 Lpgat1 Donson Zfp280d Zfp213 Prickle4 Frs3 Fam149b
Ecd Kpna1 Rnf111 Naa40 Cdk5rap2 Tsga10 Phf13 Cmpk1 Ppp2r5a Cstf2 Sptan1 Furin Cdca3 Tada3 Khdrbs1 Atf1 Arpc4 Maz Erdr1x Hipk2 Gpbp1 Zbtb39 H2-DMa Brd2 Brd4
Sart1 Cenpb Zfp24 Zfp384 Zbtb17 Smarcd1 Depdc5 Kif2a Gm45927 Clk2 Lsm4 Eif4e2 Prpf3 Hnrnpd Cdc42bpa Zfp644 Ubfd1 Sephs1 Ears2 Cipc Nme1 Fbxw11 Dnajb12 Zfand3 Zfyve9
Myo10 Gtf2e2 Clock Pcbp1 Llgl1 Rab5if Pkn2 Pdia3 Catsper2 Bmp2k Ppp1r3f Ube2z Rmnd5a Sympk Foxa3 Bcl9 Rnf215 Uchl5 Ro60 Zfp276 Vps9d1 Rab33b U2surp Odc1 Nr1d2
Cuta Gtf2a1 Noxo1 Gfer Fcho2 Svop Pcbp2 Fam13b Zbed4 Vwa8 Ubp1 Rbm15b Trpm7 Ern1 B230219D22Rik Phf21a Cnot2 Utp4 Derpc Chtf8 Spast Nbn Ap5b1 Ccnt1 Arih1
Zbtb40 Mbd2 Rnpc3 Pabpc1 Ubxn7 Pum2 Ficd Srrm1 Shld1 Akap10 Neo1 Tmem65 Klf16 Ago3 Mapk9 Map4k3 Celf1 Tfb2m Cnst Zfp398 Ddx50 Cul1 Naa35 Ggnbp2 Gatad2b
Lamp1 Nrep Tpgs2 AW554918 Urb2 Taf5l Fbxo11 Fam20b Ubr4 Slc35e1 Arhgef12 Fnbp4 Ywhaz Skil Nedd4 Hmgxb4 Ube2d2a Xtbd1 Bmpr2 Trim37 Pigg Bnip2 Klhl2 Clptm1l Cmtm4
Slc44a1 Rasal2 Smim19 Slc20a2 Hey1 Zdhhc17 Ppp4c Ankrd12 Smc2 Gabpb1 Rnpepl1 Seh1l Jak2 Dhodh Adipor2 Ppm1a Abhd17b 1110059E24Rik Btaf1 Hnrnpa0 Zswim7 Ttc19 Rxra Cacnb3 Bptf
Usp6nl Ppp2cb Ttll11 Mkx Chordc1 Sec24a Man2a2 Tmem64 Hectd1 Rpl27a Mthfr Clcn6 Ube2r2 Septin8 Golm2 Polr3b Acvr2a Ppfia1 Smad2 Rest Braf Caprin1 Bahd1 Ddx59 Rnf138
Chd1 Mcrip1 Eif5a Ywhah Znrf1 Zfp654 Nfat5 Cggbp1 Zcchc2 Fam76b Cep57 Tmem198b Plekho1 Dnajc14 Zpbp Tecpr2 Cinp Mmachc Ccdc163 Pbrm1 Rad50 Eif4enif1 Wtap B3gat3 Vps36
Tufm Arfip1 Ankrd28 Adrm1 Pik3ca Fbxl20 Tor1aip2 Tor1aip1 Nvl Ppp4r3a Map3k7 Prcc Zswim5 Wdr47 Exosc4 N4bp1 Ube2q1 Sdf4 B3galt6 Zfp335 Upp2 Ube2j2 Acvr1 Ranbp9 Klf3
Bach1 Chmp4b Hes1 Ppp1r15b Tmem117 Eif4a3 Galnt2 Fchsd2 Lrp12 Fdxacb1 Cfap68 Slmap Mrps15 Prpsap1 Cyrib Ubac1 Rab2a Mettl9 Spen Msh6 Zbtb5 Nhsl3 Dlgap4 Thoc1 Ppp3r1
Ranbp2 Spns1 Chd3 Usp47 Cdc42bpb Scyl1 Ptcd1 Cpsf4 Abhd18 Bacc1 Cul3 Fra10ac1 Gkap1 Dnajc16 Usf3 Riox1 Usp4 Gapvd1 Ppp4r1 Eogt Elob Dcaf10 Lin9 Rmi1 Hnrnpk
Gatad1 Kctd20 Sspn Rusc1 Ptms Zfp592 Zfp318 Srsf10 Smndc1 Dcp1a Irs2 Golga5 Tab2 Sec61a1 Ift54 Plxnb1 Kansl1 Atrnl1 Myl12b Rer1 Morn1 Otub1 E130308A19Rik Tet3 Rptor
Ccar1 Agtpbp1 Pmepa1 Dipk1a Txndc12 Dis3l2 Btf3l4 Zbtb37 Igf2bp3 Sdad1 Pet117 Kat14 Rubcn Fyttd1 Sall1 Mtmr10 Trafd1 Mcrs1 Arap2 Sos2 Plekha5 Sos1 Papola Syvn1 Ptges3
Mrps16 Naa60 Ankrd52 Lrrc59 Tiprl Slc39a3 Rnf170 Hook3 Ppp1r12a Orai1 Glis2 Slc25a10 Hnrnpr Qser1 Zfp787 Pcbd2 Tpm1 Phb2 Grk6 Faap20 Emg1 Ubr5 Mycbp Nsd3 Tmem33
Spsb3 Nubp2 Tmem259 Otud7b Lcor Zkscan17 Yaf2 Smad4 Carm1 Suds3 Secisbp2l Hdac1 Ank Spata33 Mier3 Chmp1a Rictor Smarca5 Tmed7 Eif1a Cop1 Ccdc88c Taf6l Ccny Zfp428
Lrig3 Arl15 Gorasp2 Ssu72 Nfkbiz N4bp2 Tbc1d10b Mylpf Smc6 Septin7 Gen1 Prkd3 Elk4 Ube2m Plcb4 Nampt Me2 Jmy Vps54 Ppm1g Ndc80 Akt2 Tbcd Dhx16 Ttc7b
Vamp4 Pak2 Prr3 Gnl1 Cisd2 Ythdf2 Nck1 Dpy19l1 Ciz1 Ankrd17 Sec62 R3hdm2 Lrrc58 Dpp8 Nr2c2 Usp31 Zmat3 Ybx1 Marchf7 Tmem263 Fhl4 Tent4b Cpsf1 Unk Igf2bp2
Etf1 Ccnl1 Safb2 Safb Ppp1r12c Fxr2 Wrn Purg Mis12 Guk1 Derl2 Ilrun Egln1 Gpd2 Zzz3 Tspan4 Polr2l Tpt1 Atp2b1 Slc11a2 Ube3c Sh3rf1 Fbxl3 Src Ate1
Zranb1 Ndufb5 Mrpl47 Klhl5 Foxp4 Tmem60 Phtf2 Mapk1ip1l Eftud2 Dnaaf19 Angel2 Cd2bp2 Nutf2 Rnf19a Brwd1 Mterf1a Zbtb41 Tbc1d10c Ppp1ca Eif1b Pten Commd1 Rgl2 Topbp1 Phc2
Zranb3 R3hdm1 Harbi1 Atg13 Smc4 Ptprj Pafah1b1 Ift80 Dgcr6 Cdyl Srrm2 Ppp1r14b Pgk1 Sec14l1 Ndrg3 Ctdp1 Kat7 Cluh Trmt2a Ranbp1 Rrbp1 Pcmtd1 Ddhd2 Vkorc1l1 Rhot1
Uhmk1 Rnf7 Tgfbrap1 Rac1 Tmem38b Csnk1g3 Pym1 Ino80d Tbc1d7 Bag6 Cnot11 Baz1a Zranb2 Tpgs1 Nrf1 Gid8 Dido1 Ankrd50 Tut7 Trp53rkb Cuedc1 Limd2 Klhl8 Zc3h14 Wiz
Adnp Gtf2ird2 Ppp2r5e Phf12 2310022B05Rik Specc1l Nbeal1 Med13l Zc3h15 Mtcl2 Vcf1 Mtnap1 Mtrr Fastkd3 Znrf2 Ube2i Mllt1 Pcbp4 Paip1 Vapa Cdkl2 Dlg1 Zc3h18 Sertad2 Eif4g3
Thap1 Smarca4 Slc22a23 Dgat1 Spryd3 Naa30 Atr 1700065D16Rik Get4 Stk38l Setd1a Grk2 Mrpl12 Rnf130 Bcl2 Rpl9 Lias Fbxw7 St3gal2 Nacc2 Xpo5 Tmem9b Polh Pias2 Flad1
Map4k5 Atl1 Snx5 Mterf1b Mgme1 Rab6a Ncbp3 Spin1 Hmga1b Hmga1 Ube2e3 Bod1 Timm13 G2e3 Cdk13 Axin1 Acbd5 Ppp1ccb Ppp1cc Mrpl20 E2f3 Atxn2 Lpin2 Yap1 Ubxn1
Ndfip2 Dennd5b Atg5 Rab35 Zmynd11 Wdr11 Rpl29 Ptp4a1 Ptpn11 Ccdc71l Rbfox2 Kbtbd2 Icmt Igf2bp1 Pank3 Serp1 Eif2a Dpp9 Clpb Gm11837 Vps37a Cnot7 Pan3 Zc3h11a Zbed6
Phlpp1 Ddx42 Ccdc47 Csnk1a1 Trps1 Fnta Sltm Nfkbia Lsm12 Etnk1 Ubqln4 Lamtor2 Cnpy1 Znfx1 Sec31a Usp7 Pde7a Tmem106b Mrpl40 Hira Usp49 Znrf3 Ppp6c Ppp1r26 Dsn1
Trp53inp2 Chkb Rasa2 Mxi1 Dync1i2 Peli1 Tmem42 Tm9sf3 Ccnyl1 Hsdl1 Dpy19l4 Dnaaf1 Arl8a Snx16 Osgep Mfsd8 Apex1 Lrp6 Acbd3 Sh2b1 Sccpdh Zfp407 Pex3 Ggact Adat2
